CDH13 (Homo sapiens): relations recorded in MSigDB transcription factor motif sets

CDH13 has its expression controlled by CEBPA; CUX1; ESRRA; GFI1; HOXA9; LEF1; MAF; MEIS1; MYB; MYOD1; POU2F1; POU3F2; PTF1A; REPIN1; SMAD4; TCF3; TFAP4; ZEB1; ZHX2.